# TNFSF11

Organism: Homo sapiens
Source: Harmonizome dataset Guide to Pharmacology Protein Ligands of Receptors
Set type: ligand (protein)
Association: receptor-ligand (protein) associations by expert curation
Measurement: association by literature curation

tumor necrosis factor (ligand) superfamily, member 11. This gene encodes a member of the tumor necrosis factor (TNF) cytokine family which is a ligand for osteoprotegerin and functions as a key factor for osteoclast differentiation and activation. This protein was shown to be a dentritic cell survival factor and is involved in the regulation of T cell-dependent immune response. T cell activation was reported to induce expression of this gene and lead to an increase of osteoclastogenesis and bone loss. This protein was shown to activate antiapoptotic kinase AKT/PKB through a signaling complex involving SRC kinase and tumor necrosis factor receptor-associated factor (TRAF) 6, which indicated this protein may have a role in the regulation of cell apoptosis. Targeted disruption of the related gene in mice led to severe osteopetrosis and a lack of osteoclasts. The deficient mice exhibited defects in early differentiation of T and B lymphocytes, and failed to form lobulo-alveolar mammary structures during pregnancy. Two alternatively spliced transcript variants have been found. [provided by RefSeq, Jul 2008] (NCBI Entrez Gene Database, 8600)

Genes (1):
- TNFRSF11A (TNF receptor superfamily member 11a)

Link: http://www.guidetopharmacology.org/GRAC/LigandDisplayForward?ligandId=8600
